cobalt ion transmembrane transporter activity
Canis lupus familiaris, Gene Ontology annotations

Enables the transfer of cobalt (Co2+) ions from one side of a membrane to the other.

Identifier: GO:0015087
Parent terms: is a transition metal ion transmembrane transporter activity
Aspect: molecular function
Evidence codes: IBA biological aspect of ancestor; IEA electronic annotation

Genes annotated directly (1):
- SLC11A2 (solute carrier family 11 member 2): enables, IBA; IEA
